Cell type: Naive CD4+ T Cell, spleen
Species: Homo sapiens
Database: Human Reference Atlas ASCT+B tables
Located in: Inner PALS; Outer PALS
Organ: spleen
References: https://doi.org/10.1126/sciimmunol.aau6085; https://doi.org/10.1186/s13059-019-1906-x

Gene markers (3):
CD3+ CD4- CD8a+

Protein markers (4):
CD3+ CD4+ CD45RA+ CD8-
